Disease: peroxisome biogenesis disorder 3B
Species: Danio rerio
Database: Alliance of Genome Resources disease annotations
Description: A peroxisome biogenesis disorder that has material basis in homozygous or compound heterozygous mutation in the PEX12 gene on chromosome 17.
Identifier: DOID:0081241
Synonyms: PDB3B; Peroxisomal Biogenesis Disorder 3B; PEROXISOME BIOGENESIS DISORDER TYPE 3B
Parent terms: is a autosomal recessive disease; is a peroxisomal biogenesis disorder
Evidence codes: IEA electronic annotation

Associated genes (1):
- pex12 (peroxisomal biogenesis factor 12): implicated via orthology, IEA based on PEX12 (Hsa)
